GO term: ubiquitin-dependent protein catabolic process via the C-end degron rule pathway
Species: Xenopus laevis
Database: Gene Ontology annotations
Description: The chemical reactions and pathways resulting in the breakdown of a protein or peptide covalently tagged with ubiquitin, via the DesCEND (destruction via C-end degron) pathway. In the DesCEND pathway, C-terminal residues (C-end degrons) in substrates are recognized by Cul2-RING and Cul4-RING E3 ligases, whereupon the substrates are linked to ubiquitin and then delivered to the proteasome for degradation. C-end degrons can be present in full-length proteins, truncated proteins or proteolytically cleaved forms.
Identifier: GO:0140627
Synonyms: DesCEND
Parent terms: is a proteasome-mediated ubiquitin-dependent protein catabolic process
Aspect: biological process
Evidence codes: IEA electronic annotation; ISS sequence or structural similarity

Genes annotated directly (6):
- dcaf12.L (DDB1 and CUL4 associated factor 12 L homeolog): acts upstream of or within, ISS
- dcaf12.S (DDB1 and CUL4 associated factor 12 S homeolog): acts upstream of or within, ISS
- fem1b.L (fem-1 homolog B L homeolog): acts upstream of or within, ISS; IEA
- fem1b.S (fem-1 homolog B S homeolog): acts upstream of or within, IEA
- fem1c.L (fem-1 homolog c L homeolog): acts upstream of or within, ISS
- klhdc2.L (kelch domain containing 2 L homeolog): acts upstream of or within, IEA
